Gene list: Waldenstrom macroglobulinemia
Species: Homo sapiens
Database: Enrichr library Rare Diseases GeneRIF Gene Lists
Set type: genes associated with a disease
Resource: https://www.ncbi.nlm.nih.gov/gene/about-generif

Genes (202):
ACKR3, AICDA, AKT1, ARID1B, BAK1, BAX, BCL10, BCL2, BCL2A1, BCL2L1, BCL2L10, BCL2L11, BCL2L2, BCL6, BCL7A, BCL7C, BGLAP, BIRC2, BIRC3, BLM, BRAF, BRCA1, BRCA2, BTK, CASP1,
CASP14, CASP2, CASP3, CASP4, CASP5, CASP6, CASP7, CASP8, CASP8AP2, CASP9, CCL5, CCND1, CD200, CD27, CD28, CD4, CD40, CD5, CD52, CD70, CD79A, CD79B, CD81, CDKN2A, CFLAR,
CHUK, CLU, COL1A1, CXCL12, CXCL8, CXCR1, CXCR2, CXCR4, EGLN1, EGLN3, EPHB2, ERCC1, ERCC2, ERCC3, ERCC5, ERCC6, FADD, FAS, FASLG, FCGR2A, FCGR3A, FGFR3, GPX1, GPX2, GPX3,
GPX4, HAS1, HCK, ICAM1, IGH, IKBKB, IL10, IL10RA, IL10RB, IL12A, IL12B, IL12RB1, IL12RB2, IL13, IL15, IL18, IL19, IL1A, IL1B, IL1R1, IL1R2, IL1RN, IL2, IL21, IL4,
IL4R, IL5, IL6, IL6R, IL6ST, IL9, IRAK1, IRF4, ITGA2B, ITGA4, ITGB3, JAK3, LIG1, LIG3, LIG4, LMO2, LTA, MDM2, MIR155, MIR206, MIR320A, MIR320B1, MIR9-1, MIR93, MRE11,
MYC, MYD88, NAMPT, NBN, NFKB1, NFKB2, NFKBIA, NFKBIE, NFRKB, PIM1, PPP2R2B, PRKDC, RAD50, RAD51, RAD54L, RAG1, RAG2, REL, RELA, RELB, RIPK1, RIPK2, RPL13P2, SDC1, SLC28A1,
SP1, SPIB, SRC, STAT5A, STAT5B, STOML2, SYK, TANK, TCL1A, TERT, TLR1, TLR10, TLR2, TLR4, TLR6, TNF, TNFRSF10A, TNFRSF10B, TNFRSF10C, TNFRSF10D, TNFRSF12A, TNFRSF13B, TNFRSF13C, TNFRSF14, TNFRSF18,
TNFRSF9, TNFSF10, TNFSF13, TNFSF13B, TNFSF14, TNFSF18, TNFSF4, TNFSF8, TNFSF9, TP53, TP53I3, TP73, TRADD, TRAF2, TRAF5, TRAF6, UCHL5, USP14, VCAM1, VEGFA, VWF, WRN, XIAP, XRCC1, XRCC2,
XRCC3, XRCC4
